Relations of Homo sapiens PHEX in curated interaction databases, through Pathway Commons

PHEX interacts with FGF23 (HPRD) [PMID 11409890]; MEPE (IntAct) [PMID 15664000]; NAXD (IntAct/BioGRID) [PMID 28514442, 33961781].